Bacterial Dehydroquinate synthase (Bact aroB)
Therapeutic Target Database, literature-reported target

Gene: Bact aroB
Synonyms: DHQS; 3-dehydroquinate synthase
Class: Alpha-carbonic anhydrase
Function: Catalyzes the conversion of 3-deoxy-D-arabino-heptulosonate 7-phosphate (DAHP) to dehydroquinate (DHQ).

Drugs by highest clinical status
Investigative: Carbaphosphonate (inhibitor); Nicotinamide-Adenine-Dinucleotide (inhibitor)
